Lung Male 30-39
Homo sapiens, Enrichr library GTEx Tissues V8 2023

Set type: genes expressed above or below average in a tissue or tissue sample
Resource: https://gtexportal.org/home/

Up-regulated or higher (100):
- A2M (alpha-2-macroglobulin)
- ABCA3 (ATP binding cassette subfamily A member 3)
- ACOXL (acyl-CoA oxidase like)
- ACP5 (acid phosphatase 5, tartrate resistant)
- ACVRL1 (activin A receptor like type 1)
- ADAMTS8 (ADAM metallopeptidase with thrombospondin type 1 motif 8)
- ADGRF5 (adhesion G protein-coupled receptor F5)
- ADGRL2 (adhesion G protein-coupled receptor L2)
- AGER (advanced glycosylation end-product specific receptor)
- AGTR2 (angiotensin II receptor type 2)
- ATP11A (ATPase phospholipid transporting 11A)
- BMP5 (bone morphogenetic protein 5)
- CACNA2D2 (calcium voltage-gated channel auxiliary subunit alpha2delta 2)
- CASS4 (Cas scaffold protein family member 4)
- CCDC102B (coiled-coil domain containing 102B)
- CCL18 (C-C motif chemokine ligand 18)
- CCL20 (C-C motif chemokine ligand 20)
- CD101 (CD101 molecule)
- COL6A5 (collagen type VI alpha 5 chain)
- COL6A6 (collagen type VI alpha 6 chain)
- COX4I2 (cytochrome c oxidase subunit 4I2)
- CSF2 (colony stimulating factor 2)
- CTSH (cathepsin H)
- CXCL3 (C-X-C motif chemokine ligand 3)
- DRAM1 (DNA damage regulated autophagy modulator 1)
- DUOX1 (dual oxidase 1)
- EMP2 (epithelial membrane protein 2)
- EPAS1 (endothelial PAS domain protein 1)
- FCN3 (ficolin 3)
- FGFR4 (fibroblast growth factor receptor 4)
- FLRT3 (fibronectin leucine rich transmembrane protein 3)
- FOLR1 (folate receptor alpha)
- GGTLC1 (gamma-glutamyltransferase light chain 1)
- GPRC5A (G protein-coupled receptor class C group 5 member A)
- HTRA4 (HtrA serine peptidase 4)
- ICAM1 (intercellular adhesion molecule 1)
- IL15RA (interleukin 15 receptor subunit alpha)
- INMT (indolethylamine N-methyltransferase)
- KCNS3 (potassium voltage-gated channel modifier subfamily S member 3)
- LAMP3 (lysosome associated membrane protein 3)
- LPCAT1 (lysophosphatidylcholine acyltransferase 1)
- LRRK2 (leucine rich repeat kinase 2)
- LTK (leukocyte receptor tyrosine kinase)
- MARCO (macrophage receptor with collagenous structure)
- MBIP (MAP3K12 binding inhibitory protein 1)
- MRC1 (mannose receptor C-type 1)
- MS4A15 (membrane spanning 4-domains A15)
- MSR1 (macrophage scavenger receptor 1)
- MUC1 (mucin 1, cell surface associated)
- NAPSA (napsin A aspartic peptidase)
- NCKAP5 (NCK associated protein 5)
- NDNF (neuron derived neurotrophic factor)
- NKD2 (NKD inhibitor of Wnt signaling pathway 2)
- NPC2 (NPC intracellular cholesterol transporter 2)
- OLR1 (oxidized low density lipoprotein receptor 1)
- OR6K3 (olfactory receptor family 6 subfamily K member 3)
- OR6N2 (olfactory receptor family 6 subfamily N member 2)
- PHEX (phosphate regulating endopeptidase X-linked)
- RBMS2 (RNA binding motif single stranded interacting protein 2)
- RGCC (regulator of cell cycle)
- RHOBTB2 (Rho related BTB domain containing 2)
- RNF145 (ring finger protein 145)
- ROS1 (ROS proto-oncogene 1, receptor tyrosine kinase)
- RS1 (retinoschisin 1)
- RTKN2 (rhotekin 2)
- SCGB1A1 (secretoglobin family 1A member 1)
- SCGB3A2 (secretoglobin family 3A member 2)
- SFTA2 (surfactant associated 2)
- SFTPA1 (surfactant protein A1)
- SFTPA2 (surfactant protein A2)
- SFTPB (surfactant protein B)
- SFTPC (surfactant protein C)
- SFTPD (surfactant protein D)
- SHROOM4 (shroom family member 4)
- SLC34A2 (solute carrier family 34 member 2)
- SLC39A8 (solute carrier family 39 member 8)
- SLC6A14 (solute carrier family 6 member 14)
- SLC6A4 (solute carrier family 6 member 4)
- SLCO2A1 (solute carrier organic anion transporter family member 2A1)
- SLCO4C1 (solute carrier organic anion transporter family member 4C1)
- SMAD6 (SMAD family member 6)
- SNX30 (sorting nexin family member 30)
- SPSB2 (splA/ryanodine receptor domain and SOCS box containing 2)
- SUSD2 (sushi domain containing 2)
- TBC1D2 (TBC1 domain family member 2)
- TBX2 (T-box transcription factor 2)
- TBX4 (T-box transcription factor 4)
- TCF21 (transcription factor 21)
- TFEC (transcription factor EC)
- TFPI (tissue factor pathway inhibitor)
- TMEM100 (transmembrane protein 100)
- TMEM125 (transmembrane protein 125)
- UNC13B (unc-13 homolog B)
- VEGFD (vascular endothelial growth factor D)
- VEPH1 (ventricular zone expressed PH domain containing 1)
- VIPR1 (vasoactive intestinal peptide receptor 1)
- WNT2 (Wnt family member 2)
- WNT3A (Wnt family member 3A)
- XAGE2 (X antigen family member 2)
- ZNF385B (zinc finger protein 385B)
